# ZNF66 (zinc finger protein 66)

Organism: Homo sapiens
Source: ChEA3 tissue library, hematopoietic
Content: genes co-expressed with the factor in samples of this tissue

Co-expressed genes (300):
CELF5, EMX2, SLC25A48, PPM1N, GBP1P1, HES7, HMGN1P14, MTHFD2P1, RPS3AP46, RP5-875O13.6, LMO3, CSKMT, UBTFL9, AC091493.1, GCM1, SCAND3, AC004386.4, EFR3B, TMEM107, SOWAHB, TMC5, SDC3, HINT3, ADRB1, TRIM72,
NPM1P14, CELF4, PCNX2, CTC1, POU2F3, CACNA1E, GPR85, BCDIN3D, KNCN, DPP6, NOVA1, CHST5, OR51G2, SFI1, GFY, SCUBE1, ADAMTS18, PPIL6, NIFKP4, DPP9, CFAP157, ZNF75A, CACNA1A, GRIA4, MIR9-1HG,
FGF18, KLF14, CDKL1, FAM110D, ENPP1, IGLV3-4, AC004870.5, ELK2AP, MAPKAPK5P1, HMGB4, IGLCOR22-2, PCMTD1P1, KLLN, RP11-677O4.4, C19orf48P, RP11-43P5.1, HNRNPABP1, OR52B4, RGS7BP, ALG14, MEIOSIN, ZNF688, CNOT7P2, OR4F16, OR4F29,
RP11-451G4.2, VN1R79P, SNX18P14, RP11-93O17.2, PDGFA, OR51T1, RP11-462H3.2, PRAMEF12, ABC7-42418200C9.1, GPR15LG, RP11-444B24.2, RP11-702C7.2, OR6V1, DGAT2L6, OPN1MW3, ELOA3BP, CTB-60B18.22, ZNF859P, ACTR3BP3, DUXAP6, GPR35, RFPL4AP1, SNHG32, RP11-719N22.1, OR2J2,
ADAM24P, TRIML2, KCNK16, TFAP2C, CYP2G2P, RPL12P34, OR2L5, PGBD4, EXOC7P1, MROH2B, RP11-107P7.6, NDUFS7, RP11-354K4.1, PRAMEF8, RPL3P8, RAC1P9, AWAT1, AC083899.1, AC004066.2, RP11-146E13.5, RP11-566K19.11, RP11-263F14.3, ST13P2, PRAC2, OSBPL9P4,
OR2L3, KLF17P1, RP11-451H23.2, RPL12P23, RP4-799P18.5, ASS1P5, SLC35G6, ASS1P7, RAB12, CEACAM18, LRRC37A, P2RX2, AC002069.6, PPP1R26P4, PGLYRP2, RP11-748H22.1, RPS2P45, RP11-536P16.8, CTD-2062F14.2, OR51F5P, RP11-21I4.2, RP1-154J13.3, MEMO1P4, ANKS4B, RP1-215K18.4,
IGLVVI-25-1, RP11-54P19.1, GCNT1P4, RP11-402P6.3, RP11-402P6.4, GAS2L1P1, OR2L2, OR10D1P, RP11-536P16.4, OR2V2, SIAE, NMNAT1P5, RABGGTB, OR4X1, OR51A2, GPR6, GAST, FGF8, OR2H4P, NKX1-1, ARL6IP1P2, OR52J2P, ELSPBP1, SPRR4, YR211F11.2,
ZNF402P, CH17-118O6.4, BCL9P1, RPL5P21, AC004945.1, RP11-113I24.1, SMPD4P2, RAB5CP2, CCT8L2, OR51F4P, APCS, RP11-31H15.2, FOXN3P1, CTC-320C6.1, RP11-707M1.1, UST, AC064850.4, AC097463.1, GPLD1, COX6B1P6, CPEB1, PPIAL4G, KLHL38, NEUROD6, SPMAP2,
RP11-1H8.6, FOXP2, RP11-598O8.1, AKR1B10P1, CALB1, UBE2MP1, MDGA2, OPRK1, UBTFL11, CCR4, GABBR2, OTOL1, FAM187B, RP11-1379J22.7, HAO2, DUX4L45, RP11-707E21.1, ZNF483, HTATSF1P1, AC073150.6, SALL1P1, RP11-399D15.1, ARHGAP44, FSD2, RP11-521C20.1,
ZNF733P, CSAG4, AC024082.3, ZNF962P, RP11-959F10.4, SYCP3, OPN4, OR7E155P, IL22RA1, SNX18P1Y, RP11-74D3.2, RP11-432M8.14, LA16C-60H5.7, ZNF578, RP4-808O4.2, IFNL4, RP11-154D6.2, SRD5A3P1, CGB3, OSBPL9P3, PTGIR, RCN1P1, TCP10L2, RP11-500M8.6, RPTN,
CNKSR2, MTCO2P6, ACTN2, SNCB, VN1R68P, OR11G2, NMNAT1P4, RP1-153P14.3, BARHL1, C12orf57, FGF20, RBMXL3, RP5-1158E12.2, ZNF285CP, UGT2B10, SLC6A10P, KCNMB4, TIMM50, PCDHB1, PPM1AP1, HSD3BP5, AC008686.1, RP11-497J7.1, AC018641.7, RP11-983G14.5,
FUT2, ZSCAN12P1, ZBED1P1, TUBA3E, RPGRIP1, IGLV3-26, ASAH2, RP11-49I11.2, ZNF280A, ARHGAP23P1, ASB9P1, RP1-34L19.1, PRSS54, OR13C4, FTH1P11, LA16C-60G3.7, CTB-54O9.9, PCSK6, ATOH1, OR4C45, SPATA31D1, PCDH17, MSX1, ALOX12P1, PPP1R1AP2
